Organism: Dictyostelium discoideum
Source: Gene Ontology annotations
Aspect: biological process
Evidence codes: IMP mutant phenotype

Genes annotated directly (1):
- phlp1 (phosducin-like protein): involved in, IMP PMID:16135826

GO term: heterotrimeric G-protein complex assembly
The aggregation, arrangement and bonding together of a set of components to form a heterotrimeric G-protein complex.
Identifier: GO:1902605
Synonyms: heterotrimeric G-protein complex formation
Parent terms: is a protein-containing complex assembly
